Organism: Homo sapiens
Source: Enrichr library GeDiPNet 2023
Set type: genes associated with a disease
Resource: http://gedipnet.bicnirrh.res.in/

Genes (11):
AKR1C4, LHCGR, DMRT1, ZFPM2-AS1, AKR1C2, NR5A1, CYP11A1, SOX3, CBX2, ZFPM2, MAP3K1

Set: 46, XY Sex Reversal
